# SRSF12

Organism: Homo sapiens
Source: miEAA, miRTarBase mature

microRNAs (8):
- hsa-miR-4778-3p
- hsa-miR-6875-3p
- hsa-miR-513c-3p
- hsa-miR-513a-3p
- hsa-miR-4659a-3p
- hsa-miR-4659b-3p
- hsa-miR-3606-3p
- hsa-miR-335-5p
